# protein modification by small protein removal

Organism: Homo sapiens
Source: Gene Ontology annotations
Aspect: biological process
Evidence codes: IDA direct assay

A protein modification process in which one or more covalently attached groups of a small protein, such as ubiquitin or a ubiquitin-like protein, are removed from a target protein.

Genes annotated directly (1):
- SENP6 (SUMO specific peptidase 6): involved in, IDA PMID:20212317

Further genes annotated to more specific terms (131):
BAP1, ATXN3L, OTUD6B, USP36, JOSD2, USP49, ZC3H12A, OTUD1, USP17L18, COPS7A, USP45, PSMD14, USP40, SENP8, DESI1, SPATA2, OTUD6A, CYLD, USP9X, YOD1, USP17L20, USPL1, ZRANB1, USP51, USP17L6P,
OTUD3, USP38, GPS1, CDK1, SENP2, USP17L19, STAMBP, USP47, USP1, USP27X, USP8, USP17L10, USP21, ABRAXAS2, USP54, OTUD4, USP17L15, USP7, USP29, USP17L22, HINT1, USP25, OTULIN, USP44, SENP1,
BABAM2, TOR1A, USP34, SENP3, USP26, USP3, USP17L11, STAMBPL1, USP17L2, G3BP1, USP5, G3BP2, USP14, USP18, USP50, USP42, BRCC3, USP13, COPS8, USP4, COPS6, USP6, COPS4, USP17L12, USP32,
OTUD5, JOSD1, USP46, USP12, UCHL1, USP35, USP37, SENP5, PRKN, USP28, USP17L3, USP17L8, SHMT2, SENP7, USP10, USP53, USP17L23, COPS5, OTUD7B, COPS3, USP17L1, USP17L17, USP39, COPS2, TNFAIP3,
ATXN3, USP16, USP33, USP30, USP19, OTUD7A, USP31, UCHL3, MINDY4B, USP20, USP11, USP2, USP9Y, UCHL5, USP17L13, MINDY3, USP48, USP22, VCPIP1, OTUB2, USP43, USP17L5, USP17L24, USP24, OTUB1,
COPS7B, USP15, USP17L7, MINDY4, USP17L21, USP17L4

Identifier: GO:0070646
Parent terms: is a protein modification by small protein conjugation or removal
Child terms with annotated genes: protein deneddylation (11); protein deubiquitination (113); protein desumoylation (9)
